Phenotype: absent zygomatic arch
Species: Mus musculus
Database: Mouse Genome Informatics, Mammalian Phenotype annotations of single-gene genotypes
Description: absence of the bony arch that extends along the side or front of the skull beneath the eye socket and is formed by the temporal process of the zygomatic bone and the zygomatic process of the temporal bone
Identifier: MP:0004900
Parent terms: is a abnormal zygomatic arch morphology; is a decreased facial bone number

Genes whose perturbation gives this phenotype (2):
- Tbx1 (T-box 1): Tbx1<tm1.1Dsr>/Tbx1<tm1.1Dsr> PMID:25209980
- Runx2 (runt related transcription factor 2): Runx2<tm1Ldq>/Runx2<tm1Ldq> PMID:15007057
